Organism: Homo sapiens
Source: GenCC gene-disease validity submissions

Genes (1):
- FGF14 (fibroblast growth factor 14): supportive (autosomal dominant, Orphanet) PMID:36516086

Disease: spinocerebellar ataxia 27B, late-onset
Identifier: MONDO:0859340
